GO term: negative regulation of intracellular transport
Species: Rattus norvegicus
Database: Gene Ontology annotations
Description: Any process that stops, prevents, or reduces the frequency, rate or extent of the directed movement of substances within cells.
Identifier: GO:0032387
Synonyms: down regulation of intracellular transport; down-regulation of intracellular transport; downregulation of intracellular transport
Parent terms: is a regulation of intracellular transport; is a negative regulation of cellular process; is a negative regulation of transport
Regulates: negatively regulates intracellular transport
Child terms with annotated genes: negative regulation of intracellular lipid transport (6); negative regulation of nucleocytoplasmic transport (36); negative regulation of intracellular protein transport (33); negative regulation of cargo loading into COPII-coated vesicle (2); negative regulation of vesicle transport along microtubule (1); negative regulation of calcium ion import into sarcoplasmic reticulum (3); negative regulation of vacuolar transport (1); negative regulation of retrograde transport, endosome to Golgi (1); negative regulation of early endosome to late endosome transport (2); negative regulation of endocytic recycling (3)
Aspect: biological process
Evidence codes: IEA electronic annotation; ISO sequence orthology

Genes annotated directly (4):
- Mapt (microtubule-associated protein tau): acts upstream of or within, ISO
- Cryaa (crystallin, alpha A): involved in, ISO
- Map1b (microtubule-associated protein 1B): acts upstream of or within, ISO
- Cryab (crystallin, alpha B): involved in, IEA; ISO

Further genes annotated to more specific terms (55):
- Sirt6 (sirtuin 6)
- Ywhab (tyrosine 3-monooxygenase/tryptophan 5-monooxygenase activation protein, beta)
- Insig1 (insulin induced gene 1)
- Cdk5 (cyclin-dependent kinase 5)
- Arfip1 (ARF interacting protein 1)
- Nf1 (neurofibromin 1)
- Nfkbia (NFKB inhibitor alpha)
- Mir106a (microRNA 106a)
- Pcsk9 (proprotein convertase subtilisin/kexin type 9)
- Mtmr4 (myotubularin related protein 4)
- Hrc (histidine rich calcium binding protein)
- Ddx39a (DExD-box helicase 39A)
- Mir27b (microRNA 27b)
- Snx12 (sorting nexin 12)
- LOC134486712 (platelet glycoprotein 4-like)
- Txn1 (thioredoxin 1)
- Vps35 (VPS35 retromer complex component)
- Fermt1 (FERM domain containing kindlin 1)
- Cd36l1 (CD36 molecule like 1)
- Park7 (Parkinsonism associated deglycase)
- Mdfic (MyoD family inhibitor domain containing)
- Apod (apolipoprotein D)
- Nup153 (nucleoporin 153)
- Rab23 (RAB23, member RAS oncogene family)
- Mir185 (microRNA 185)
- Cnih2 (cornichon family AMPA receptor auxiliary protein 2)
- Ppp2ca (protein phosphatase 2 catalytic subunit alpha)
- Sumo1 (small ubiquitin-like modifier 1)
- Sar1a (secretion associated, Ras related GTPase 1A)
- Pkig (cAMP-dependent protein kinase inhibitor gamma)
- Cd36 (CD36 molecule)
- Akap1 (A-kinase anchoring protein 1)
- Tpr (translocated promoter region, nuclear basket protein)
- Abca2 (ATP binding cassette subfamily A member 2)
- Ei24 (EI24, autophagy associated transmembrane protein)
- Hdac3 (histone deacetylase 3)
- Rangap1 (RAN GTPase activating protein 1)
- Hnf4a (hepatocyte nuclear factor 4, alpha)
- Bard1 (BRCA1 associated RING domain 1)
- Aldh7a1 (aldehyde dehydrogenase 7 family, member A1)
- Tgs1 (trimethylguanosine synthase 1)
- Pln (phospholamban)
- Arhgap1 (Rho GTPase activating protein 1)
- Fam76b (family with sequence similarity 76, member B)
- Rbm10 (RNA binding motif protein 10)
- Snx3 (sorting nexin 3)
- Ywhae (tyrosine 3-monooxygenase/tryptophan 5-monooxygenase activation protein, epsilon)
- Mrln (myoregulin)
- Pkia (cAMP-dependent protein kinase inhibitor alpha)
- Sp100 (SP100 nuclear body protein)
- Chp1 (calcineurin-like EF-hand protein 1)
- Ufm1 (ubiquitin-fold modifier 1)
- Mir17 (microRNA 17)
- Cabp1 (calcium binding protein 1)
- Angpt1 (angiopoietin 1)
